GO term: radial glial cell differentiation
Species: Gallus gallus
Database: Gene Ontology annotations
Description: The process in which neuroepithelial cells of the neural tube give rise to radial glial cells, specialized bipotential progenitors cells of the brain. Differentiation includes the processes involved in commitment of a cell to a specific fate.
Identifier: GO:0060019
Parent terms: is a glial cell differentiation
Child terms with annotated genes: forebrain radial glial cell differentiation (1)
Aspect: biological process
Evidence codes: IEA electronic annotation

Genes annotated directly (2):
- A0A8V0Z118: involved in, IEA
- FGF10 (fibroblast growth factor 10): involved in, IEA

Further genes annotated to more specific terms (1):
METTL14
